# inositol-1,3,4,5,6-pentakisphosphate kinase activity (GO:0000827)

Organism: Homo sapiens
Source: miEAA, GO Annotations indirect mature

microRNAs (221):
hsa-let-7b-5p, hsa-let-7c-5p, hsa-miR-1-3p, hsa-miR-1207-5p, hsa-miR-1225-3p, hsa-miR-1233-3p, hsa-miR-1233-5p, hsa-miR-1245b-5p, hsa-miR-1248, hsa-miR-1249-5p, hsa-miR-125a-3p, hsa-miR-125a-5p, hsa-miR-125b-5p, hsa-miR-1260a, hsa-miR-1260b, hsa-miR-1264, hsa-miR-1273h-5p, hsa-miR-1277-5p, hsa-miR-1296-3p, hsa-miR-1321, hsa-miR-1324, hsa-miR-133a-3p, hsa-miR-136-3p, hsa-miR-142-3p, hsa-miR-145-3p,
hsa-miR-149-3p, hsa-miR-149-5p, hsa-miR-150-5p, hsa-miR-152-5p, hsa-miR-15a-5p, hsa-miR-15b-5p, hsa-miR-16-5p, hsa-miR-17-3p, hsa-miR-185-5p, hsa-miR-186-3p, hsa-miR-188-3p, hsa-miR-18a-3p, hsa-miR-190a-3p, hsa-miR-1914-3p, hsa-miR-1915-3p, hsa-miR-194-3p, hsa-miR-195-5p, hsa-miR-26a-1-3p, hsa-miR-26a-2-3p, hsa-miR-30a-5p, hsa-miR-30b-3p, hsa-miR-30b-5p, hsa-miR-30c-5p, hsa-miR-30d-5p, hsa-miR-30e-5p,
hsa-miR-3125, hsa-miR-3127-3p, hsa-miR-3142, hsa-miR-3156-3p, hsa-miR-3159, hsa-miR-3160-5p, hsa-miR-3166, hsa-miR-3179, hsa-miR-3190-3p, hsa-miR-3202, hsa-miR-330-5p, hsa-miR-340-5p, hsa-miR-342-5p, hsa-miR-361-3p, hsa-miR-3613-3p, hsa-miR-3667-3p, hsa-miR-3674, hsa-miR-3675-5p, hsa-miR-3677-5p, hsa-miR-3679-3p, hsa-miR-3689a-3p, hsa-miR-3689b-3p, hsa-miR-3689c, hsa-miR-374a-3p, hsa-miR-3916,
hsa-miR-3936, hsa-miR-424-5p, hsa-miR-4252, hsa-miR-4270, hsa-miR-4276, hsa-miR-4281, hsa-miR-4286, hsa-miR-4289, hsa-miR-4291, hsa-miR-4292, hsa-miR-4297, hsa-miR-4302, hsa-miR-4306, hsa-miR-4308, hsa-miR-4310, hsa-miR-4314, hsa-miR-4423-3p, hsa-miR-4441, hsa-miR-4463, hsa-miR-4476, hsa-miR-4482-3p, hsa-miR-4503, hsa-miR-4510, hsa-miR-4519, hsa-miR-4644,
hsa-miR-4650-5p, hsa-miR-4651, hsa-miR-4664-5p, hsa-miR-4667-5p, hsa-miR-4668-3p, hsa-miR-4700-5p, hsa-miR-4714-3p, hsa-miR-4726-3p, hsa-miR-4728-5p, hsa-miR-4739, hsa-miR-4752, hsa-miR-4756-5p, hsa-miR-4762-3p, hsa-miR-4763-3p, hsa-miR-4763-5p, hsa-miR-486-3p, hsa-miR-497-5p, hsa-miR-5011-5p, hsa-miR-503-3p, hsa-miR-506-5p, hsa-miR-5189-3p, hsa-miR-5192, hsa-miR-5194, hsa-miR-526b-5p, hsa-miR-541-5p,
hsa-miR-545-3p, hsa-miR-548ae-3p, hsa-miR-548ah-3p, hsa-miR-548aj-3p, hsa-miR-548am-3p, hsa-miR-548aq-3p, hsa-miR-548e-5p, hsa-miR-548j-3p, hsa-miR-548p, hsa-miR-548x-3p, hsa-miR-551b-5p, hsa-miR-5581-5p, hsa-miR-5582-3p, hsa-miR-5693, hsa-miR-578, hsa-miR-605-5p, hsa-miR-6073, hsa-miR-6077, hsa-miR-608, hsa-miR-6127, hsa-miR-6129, hsa-miR-6130, hsa-miR-6133, hsa-miR-615-5p, hsa-miR-637,
hsa-miR-644a, hsa-miR-6499-3p, hsa-miR-6510-3p, hsa-miR-664b-5p, hsa-miR-670-3p, hsa-miR-6717-5p, hsa-miR-6721-5p, hsa-miR-6731-3p, hsa-miR-6737-5p, hsa-miR-6738-5p, hsa-miR-6742-5p, hsa-miR-6747-5p, hsa-miR-6749-3p, hsa-miR-6754-5p, hsa-miR-6756-3p, hsa-miR-6756-5p, hsa-miR-6757-3p, hsa-miR-6758-5p, hsa-miR-6760-5p, hsa-miR-6764-5p, hsa-miR-6766-5p, hsa-miR-6777-3p, hsa-miR-6778-5p, hsa-miR-6779-5p, hsa-miR-6780a-3p,
hsa-miR-6780a-5p, hsa-miR-6782-5p, hsa-miR-6785-5p, hsa-miR-6791-5p, hsa-miR-6792-5p, hsa-miR-6797-5p, hsa-miR-6799-5p, hsa-miR-6807-5p, hsa-miR-6812-5p, hsa-miR-6819-5p, hsa-miR-6822-3p, hsa-miR-6833-5p, hsa-miR-6838-5p, hsa-miR-6840-3p, hsa-miR-6844, hsa-miR-6856-5p, hsa-miR-6859-5p, hsa-miR-6861-5p, hsa-miR-6873-5p, hsa-miR-6876-5p, hsa-miR-6878-5p, hsa-miR-6881-3p, hsa-miR-6883-5p, hsa-miR-6894-3p, hsa-miR-7-5p,
hsa-miR-7106-5p, hsa-miR-7111-3p, hsa-miR-7152-3p, hsa-miR-7155-5p, hsa-miR-7157-5p, hsa-miR-7159-3p, hsa-miR-744-5p, hsa-miR-760, hsa-miR-7704, hsa-miR-7856-5p, hsa-miR-8053, hsa-miR-8057, hsa-miR-8089, hsa-miR-873-3p, hsa-miR-877-3p, hsa-miR-885-5p, hsa-miR-892b, hsa-miR-892c-5p, hsa-miR-92a-2-5p, hsa-miR-93-5p, hsa-miR-98-5p
